# Townes-Brocks syndrome

Organism: Homo sapiens
Source: Enrichr library Jensen DISEASES
Set type: genes associated with a disease
Resource: http://diseases.jensenlab.org/

Genes (13):
FOXD1, TBX5, EYA1, SMARCD3, OSR2, SALL4, PLCB4, TERF1, SALL2, SIX1, UBA2, SPSB4, SALL1
